microRNA set: Slc48a1
Species: Mus musculus
Database: miEAA, NPInter mature

microRNAs (8):
- mmu-miR-151-3p
- mmu-miR-31-3p
- mmu-miR-466d-3p
- mmu-miR-466h-5p
- mmu-miR-466j
- mmu-miR-466k
- mmu-miR-467b-3p
- mmu-miR-710
